cytosol (part 2 of 4)
Schizosaccharomyces pombe, Gene Ontology annotations

The part of the cytoplasm that does not contain organelles but which does contain other particulate matter, such as protein complexes.

Identifier: GO:0005829
Parent terms: is a cellular anatomical structure; part of cytoplasm
Child terms with annotated genes: phosphopyruvate hydratase complex (2); chaperonin-containing T-complex (8); 6-phosphofructokinase complex (1); ribonucleoside-diphosphate reductase complex (2); 3-isopropylmalate dehydratase complex (1); cytosolic ribosome (145); TSC1-TSC2 complex (3); ER membrane insertion complex (3); Las1 complex (4); sulfurtransferase complex (9)
Aspect: cellular component
Evidence codes: EXP inferred from experiment; HDA high-throughput direct assay; IBA biological aspect of ancestor; IC inferred by curator; IDA direct assay; IEA electronic annotation; IGI genetic interaction; IPI physical interaction; ISO sequence orthology; ISS sequence or structural similarity; NAS non-traceable author statement; TAS traceable author statement

Genes annotated directly, continued:
- gid7: is active in, HDA PMID:16823372
- eft202: is active in, HDA PMID:16823372; IBA
- ubc11: is active in, HDA PMID:16823372
- pex1: is active in, HDA PMID:16823372; IBA | located in, IEA
- uri1: is active in, HDA PMID:16823372
- ubi3: is active in, HDA PMID:16823372
- puf4: is active in, HDA PMID:16823372
- dpb4: is active in, HDA PMID:16823372
- SPOM_SPCC417.12: is active in, HDA PMID:16823372
- wis1: is active in, IDA PMID:12181336; HDA PMID:16823372
- pab1: is active in, HDA PMID:16823372; IBA
- rps2502 (40S ribosomal protein eS25): is active in, HDA PMID:16823372
- rmt2: is active in, HDA PMID:16823372
- SPOM_SPBC17G9.12C (hydrolase): is active in, HDA PMID:16823372
- pup1: is active in, HDA PMID:16823372; IBA
- rmt1: is active in, HDA PMID:16823372
- mbx1: is active in, HDA PMID:16823372
- cbc3: is active in, HDA PMID:16823372
- ifh1: is active in, HDA PMID:16823372
- rpt6: is active in, HDA PMID:16823372
- rng8: is active in, HDA PMID:16823372
- SPOM_SPAC1B3.06C: is active in, HDA PMID:16823372
- erg7: is active in, HDA PMID:16823372
- cwg2: is active in, HDA PMID:16823372
- pla1: is active in, IDA (existence overlaps meiotic anaphase II) PMID:20970342
- gyp1: is active in, HDA PMID:16823372
- yak3: is active in, HDA PMID:16823372
- SPOM_SPBC354.04: is active in, HDA PMID:16823372
- rpl44: is active in, HDA PMID:16823372
- rev7: is active in, HDA PMID:16823372
- shk1: is active in, HDA PMID:16823372
- ade6: is active in, HDA PMID:16823372
- rpb7: is active in, HDA PMID:16823372
- SPOM_SPAC26F1.07: is active in, HDA PMID:16823372; IBA
- fes1: is active in, HDA PMID:16823372
- fra1: is active in, HDA PMID:16823372
- ade10: is active in, HDA PMID:16823372; IBA | located in, IEA
- grp1: is active in, HDA PMID:16823372
- SPOM_SPAC186.06: is active in, HDA PMID:16823372
- SPOM_SPBC2A9.03: is active in, HDA PMID:16823372
- cnd2: is active in, HDA PMID:16823372
- rps1401: is active in, HDA PMID:16823372
- spo5 (meiotic RNA-binding protein 1): is active in, HDA PMID:16823372; IBA
- hif2: is active in, HDA PMID:16823372
- SPOM_SPAC23D3.13C: is active in, HDA PMID:16823372
- rhp26: is active in, HDA PMID:16823372
- cka1: is active in, HDA PMID:16823372; IBA
- tsr2: is active in, HDA PMID:16823372
- SPOM_SPAC1B3.20: is active in, HDA PMID:16823372
- lsm1 (mRNA-decapping complex subunit Lsm1): is active in, HDA PMID:16823372
- gyp2: is active in, HDA PMID:16823372
- SPOM_SPCC1739.01: is active in, HDA PMID:16823372
- rpl1701: is active in, HDA PMID:16823372
- gmf1: is active in, HDA PMID:16823372
- pxd1: is active in, HDA PMID:16823372
- grh1: is active in, HDA PMID:16823372
- ppm2: is active in, HDA PMID:16823372
- cog2: is active in, HDA PMID:16823372
- rrp7: is active in, HDA PMID:16823372
- siw14: is active in, HDA PMID:16823372
- drs1 (aspartate--tRNA (Asp) ligase Drs1): is active in, HDA PMID:16823372; IBA
- acb1: is active in, HDA PMID:16823372
- SPOM_SPCC1620.06C: is active in, HDA PMID:16823372
- irs4: is active in, HDA PMID:16823372
- los1 (karyopherin exportin-T Los1): is active in, HDA PMID:16823372
- trm61: is active in, HDA PMID:16823372
- gpa1: is active in, HDA PMID:16823372
- gea1: is active in, HDA PMID:16823372
- gpd3: is active in, HDA PMID:16823372; IBA
- SPOM_SPBC18E5.08: is active in, HDA PMID:16823372
- SPOM_SPCC70.08C: is active in, HDA PMID:16823372
- rrp4: is active in, HDA PMID:16823372
- pex6: is active in, HDA PMID:16823372; IBA | located in, IEA
- SPOM_SPCC191.03C (uncharacterized protein): is active in, HDA PMID:16823372
- SPOM_SPAC4A8.14: is active in, HDA PMID:16823372
- swd2: is active in, HDA PMID:16823372
- csm1: is active in, HDA PMID:16823372
- SPOM_SPCC777.03C: is active in, HDA PMID:16823372
- SPOM_SPBC19C2.10: is active in, HDA PMID:16823372
- gyp3: is active in, HDA PMID:16823372 | located in, IEA
- hbs1: is active in, HDA PMID:16823372
- tor2: is active in, HDA PMID:16823372
- svf1: is active in, HDA PMID:16823372
- aly2: is active in, HDA PMID:16823372; IBA
- dli1: is active in, HDA PMID:16823372
- rrb1: is active in, HDA PMID:16823372
- sfc4: is active in, HDA PMID:16823372
- dph1: is active in, HDA PMID:16823372
- gpd1: is active in, HDA PMID:16823372; IBA
- ugp1: is active in, HDA PMID:16823372
- SPOM_SPAC806.06C: is active in, HDA PMID:16823372
- SPOM_SPBC713.09 (uncharacterized protein): is active in, HDA PMID:16823372
- smd1: is active in, HDA PMID:16823372
- taf11: is active in, HDA PMID:16823372
- eif21: is active in, HDA PMID:16823372
- tif222: is active in, HDA PMID:16823372 | located in, IEA
- grx4: is active in, HDA PMID:16823372; IDA PMID:25806539; IBA
- SPOM_SPAC1039.07C (alanine-glyoxylate transaminase): is active in, HDA PMID:16823372
- ret3: is active in, HDA PMID:16823372
- rar1: is active in, HDA PMID:16823372; IBA
- SPOM_SPAC9.07C: is active in, HDA PMID:16823372
- xan1: is active in, HDA PMID:16823372 | located in, IEA
- not11: is active in, HDA PMID:16823372
- SPOM_SPCC1919.07: is active in, HDA PMID:16823372
- gid9: is active in, HDA PMID:16823372
- wdr7: is active in, HDA PMID:16823372
- gdi1: is active in, HDA PMID:16823372; IBA
- clr6: is active in, HDA PMID:16823372
- ssa1: is active in, HDA PMID:16823372; IBA
- rpb11: is active in, HDA PMID:16823372
- SPOM_SPAC5H10.05C: is active in, HDA PMID:16823372
- arc1: is active in, HDA PMID:16823372
- pabp (major poly(A) binding protein Pabp/Pab1): is active in, HDA PMID:16823372; IBA
- tea5: is active in, HDA PMID:16823372
- sec8: is active in, HDA PMID:16823372
- iph1: is active in, HDA PMID:16823372; IBA
- thi2: is active in, HDA PMID:16823372 | located in, IEA
- eis1: is active in, HDA PMID:16823372
- arg41: is active in, HDA PMID:16823372; IBA
- trs65: is active in, HDA PMID:16823372
- mug168: is active in, HDA PMID:16823372
- rpl1901: is active in, HDA PMID:16823372
- tif512: is active in, HDA PMID:16823372
- his4 (imidazoleglycerol-phosphate synthase): is active in, HDA PMID:16823372
- spo6: is active in, HDA PMID:16823372
- mlo2: is active in, HDA PMID:16823372
- tpx1: is active in, HDA PMID:16823372; IBA
- srp54: is active in, HDA PMID:16823372; IBA
- rpl3601: is active in, HDA PMID:16823372
- SPOM_SPAC29A4.02C: is active in, HDA PMID:16823372
- lys1: is active in, HDA PMID:16823372
- pts1: is active in, HDA PMID:16823372; IBA
- npr2 (Npr2/3 complex subunit Npr2): is active in, HDA PMID:16823372
- toa1: is active in, HDA PMID:16823372
- arc5: is active in, HDA PMID:16823372
- cgi121: is active in, HDA PMID:16823372; IBA
- SPOM_SPBC14F5.01: is active in, HDA PMID:16823372
- ncb2: is active in, HDA PMID:16823372
- cmt1: is active in, HDA PMID:16823372
- rpl26 (60S ribosomal protein uL24): is active in, HDA PMID:16823372
- ess1: is active in, HDA PMID:16823372
- dgc1: is active in, HDA PMID:16823372
- vps35: is active in, HDA PMID:16823372
- duf8901: is active in, HDA PMID:16823372
- hos2: is active in, HDA PMID:16823372
- rpl1602: is active in, HDA PMID:16823372
- pcs60: is active in, HDA PMID:16823372
- ssa2: is active in, HDA PMID:16823372; IBA
- pro1: is active in, HDA PMID:16823372
- pyp3: is active in, HDA PMID:16823372
- sac3: is active in, HDA PMID:16823372
- mra1: is active in, HDA PMID:16823372
- dpe2: is active in, HDA PMID:16823372
- bhd1: is active in, HDA PMID:16823372; IBA
- vrs1: is active in, HDA PMID:16823372
- sqt1: is active in, HDA PMID:16823372
- spp27: is active in, HDA PMID:16823372
- gpn2: is active in, HDA PMID:16823372
- rad3: is active in, HDA PMID:16823372
- cul4: is active in, HDA PMID:16823372
- trx1: is active in, HDA PMID:16823372; IBA
- ade2: is active in, HDA PMID:16823372
- elc1: is active in, HDA PMID:16823372
- pop8: is active in, HDA PMID:16823372
- tad3: is active in, HDA PMID:16823372
- mri1: is active in, HDA PMID:16823372
- rnf10: is active in, HDA PMID:16823372; IBA
- sws1: is active in, HDA PMID:16823372
- SPOM_SPCC24B10.03: is active in, HDA PMID:16823372
- dcc1: is active in, HDA PMID:16823372
- sdu1: is active in, HDA PMID:16823372
- urk1: is active in, HDA PMID:16823372
- ada1: is active in, HDA PMID:16823372
- mvd1: is active in, HDA PMID:16823372; IBA | located in, IEA
- SPOM_SPAC22H10.05C: is active in, HDA PMID:16823372
- SPOM_SPAC513.02: is active in, HDA PMID:16823372
- arg12: is active in, HDA PMID:16823372; IBA
- fmd1: is active in, HDA PMID:16823372; IBA
- rrp42: is active in, HDA PMID:16823372
- amk2: is active in, HDA PMID:16823372
- rps3: is active in, HDA PMID:16823372
- tmf1: is active in, HDA PMID:16823372
- SPOM_SPAC222.13C: is active in, HDA PMID:16823372; IBA
- hsp3101 (glyoxylase III Hsp3101): is active in, HDA PMID:16823372
- caa1: is active in, HDA PMID:16823372; IBA
- xrc4: is active in, HDA PMID:16823372
- mug108: is active in, HDA PMID:16823372
- vma10: is active in, HDA PMID:16823372
- tif45: is active in, HDA PMID:16823372
- pgm1 (phosphoglucomutase): is active in, HDA PMID:16823372; IBA
- SPOM_SPBC32H8.01C: is active in, HDA PMID:16823372
- apm4: is active in, HDA PMID:16823372; IBA
- wwm1: is active in, HDA PMID:16823372
- rec25: is active in, HDA PMID:16823372
- mug62: is active in, HDA PMID:16823372
- his3 (bifunctional histidinol-phosphate aminotransferase/imidazole acetol phosphate transaminase His3): is active in, HDA PMID:16823372
- seh1: is active in, HDA PMID:16823372
- hac1 (2-hydroxyacyl-CoA lyase Hac1): is active in, HDA PMID:16823372
- ade1: is active in, HDA PMID:16823372; IBA | located in, IEA
- cnt6: is active in, HDA PMID:16823372
- mde1: is active in, HDA PMID:16823372
- ubi2: is active in, HDA PMID:16823372
- abz2: is active in, HDA PMID:16823372
- cut1: is active in, HDA PMID:16823372
- ppk16: is active in, HDA PMID:16823372
- cwf12: is active in, HDA PMID:16823372
- acs1: is active in, HDA PMID:16823372; IBA
- sec73: is active in, HDA PMID:16823372
- dph6: is active in, HDA PMID:16823372
- apm1: is active in, HDA PMID:16823372
- dal1: is active in, HDA PMID:16823372
- sog2: is active in, HDA PMID:16823372
- nip7: is active in, HDA PMID:16823372
- SPOM_SPAC6F6.11C: is active in, HDA PMID:16823372; IBA
- hal3 (thymidylate synthase): is active in, HDA PMID:16823372; IBA
- SPOM_SPCC126.12: is active in, HDA PMID:16823372
- SPOM_SPAC8E11.05C: is active in, HDA PMID:16823372
- mso1: is active in, HDA PMID:16823372
- rps3001: is active in, HDA PMID:16823372 | located in, IEA
- hri2 (eIF2 alpha kinase Hri2): is active in, HDA PMID:16823372
- osr1: is active in, HDA PMID:16823372
- int6: is active in, IDA PMID:11121040; HDA PMID:16823372
- pck1: is active in, HDA PMID:16823372
- rps2: is active in, HDA PMID:16823372
- mug125: is active in, HDA PMID:16823372
- cfh1: is active in, HDA PMID:16823372
- bqt1: is active in, HDA PMID:16823372
- nrm1: is active in, HDA PMID:16823372
- vps25: is active in, HDA PMID:16823372
- cip2: is active in, HDA PMID:16823372
- tgd1: is active in, HDA PMID:16823372 | located in, IEA
- rpl2701: is active in, HDA PMID:16823372
- mug123: is active in, HDA PMID:16823372
- fal1: is active in, HDA PMID:16823372
- SPOM_SPBC3B8.08: is active in, HDA PMID:16823372
- rae1: is active in, IDA PMID:7706287
- pcc1 (transcriptional regulator Pcc1): is active in, HDA PMID:16823372
- msa1: is active in, HDA PMID:16823372
- aru1: is active in, HDA PMID:16823372; IBA
- sen15: is active in, HDA PMID:16823372
- bbc1: is active in, HDA PMID:16823372
- apc15: is active in, HDA PMID:16823372
- ime4: is active in, HDA PMID:16823372
- rpr2: is active in, HDA PMID:16823372
- byr4: is active in, HDA PMID:16823372
- pfk1: is active in, HDA PMID:16823372
- rpl14: is active in, HDA PMID:16823372
- oca2: is active in, HDA PMID:16823372
- oca3: is active in, HDA PMID:16823372
- cdc27: is active in, HDA PMID:16823372
- ppk8: is active in, HDA PMID:16823372
- rrn7: is active in, HDA PMID:16823372
- dis32: is active in, HDA PMID:16823372
- cti1: is active in, HDA PMID:16823372
- utr4: is active in, HDA PMID:16823372
- nit1: is active in, HDA PMID:16823372
- lam2 (guanyl-nucleotide exchange factor Lam2): is active in, HDA PMID:16823372
- ipa1: is active in, HDA PMID:16823372; IBA
- apt1: is active in, HDA PMID:16823372
- tif11 (translation initiation complex factor eIF1A): is active in, HDA PMID:16823372
- rpp202: is active in, HDA PMID:16823372
- chk1: is active in, HDA PMID:16823372
- ucp6: is active in, HDA PMID:16823372
- rpl1102: is active in, HDA PMID:16823372
- gid8: is active in, HDA PMID:16823372; IBA
- bet3: is active in, HDA PMID:16823372; IBA
- thg1: is active in, HDA PMID:16823372
- hsp9: is active in, HDA PMID:16823372; IBA
- luc7 (U1 snRNP-associated protein Luc7): is active in, HDA PMID:16823372
- sap10: is active in, HDA PMID:16823372
- hem12: is active in, HDA PMID:16823372; IBA
- mug182: is active in, HDA PMID:16823372
- ecm29: is active in, HDA PMID:16823372
- mug94: is active in, HDA PMID:16823372
- cul3: is active in, HDA PMID:16823372
- rps1701 (40S ribosomal protein eS17): is active in, HDA PMID:16823372 | located in, IEA
- fah2: is active in, HDA PMID:16823372
- SPOM_SPCC794.15: is active in, HDA PMID:16823372
- bet5: is active in, HDA PMID:16823372
- SPOM_SPBC1778.03C (NADH pyrophosphatase): is active in, HDA PMID:16823372
- uds1: is active in, HDA PMID:16823372
- gtr2: is active in, HDA PMID:16823372
- yip11: is active in, HDA PMID:16823372
- csn71: is active in, HDA PMID:16823372
- ats1: is active in, HDA PMID:16823372
- shd1: is active in, HDA PMID:16823372
- elg1: is active in, HDA PMID:16823372
- mug5: is active in, HDA PMID:16823372
- hcs1: is active in, HDA PMID:16823372
- nnk1: is active in, HDA PMID:16823372
- pat1: is active in, HDA PMID:16823372
- grx1: is active in, IDA PMID:15358115; HDA PMID:16823372
- fet5: is active in, HDA PMID:16823372
- kpa1: is active in, HDA PMID:16823372
- arg7 (argininosuccinate lyase): is active in, HDA PMID:16823372; IBA
- SPOM_SPBC543.02C: is active in, HDA PMID:16823372
- saw1: is active in, HDA PMID:16823372
- rpp101: is active in, HDA PMID:16823372
- csc1: is active in, HDA PMID:16823372
- kap111: is active in, HDA PMID:16823372
- SPOM_SPCC11E10.09C: is active in, HDA PMID:16823372
- SPOM_SPAC186.08C: is active in, HDA PMID:16823372
- SPOM_SPAC4H3.03C: is active in, HDA PMID:16823372
- tif212: is active in, HDA PMID:16823372 | located in, IEA
- tif5: is active in, HDA PMID:16823372
- mbf1: is active in, HDA PMID:16823372
- rna1: is active in, HDA PMID:16823372; IBA
- saf5: is active in, HDA PMID:16823372; IBA
- SPOM_SPBP4H10.16C: is active in, HDA PMID:16823372
- acr1: is active in, HDA PMID:16823372
- cns1: is active in, HDA PMID:16823372
- edc1: is active in, HDA PMID:16823372
- rpa12: is active in, HDA PMID:16823372
- kap123: is active in, HDA PMID:16823372
- arp5: is active in, HDA PMID:16823372
- ypt1: is active in, HDA PMID:16823372
- oxr1: is active in, HDA PMID:16823372
- trs8501: is active in, HDA PMID:16823372
- pfd5: is active in, HDA PMID:16823372
- ape2 (aminopeptidase Ape2): is active in, HDA PMID:16823372
- otg3: is active in, HDA PMID:16823372
- glm2: is active in, HDA PMID:16823372
- SPOM_SPBC1271.05C: is active in, HDA PMID:16823372
- SPOM_SPBC12C2.04: is active in, HDA PMID:16823372
- rrp3: is active in, HDA PMID:16823372
- bur6: is active in, HDA PMID:16823372
- SPOM_SPAC22F8.03C: is active in, HDA PMID:16823372
- ely5: is active in, HDA PMID:16823372
- pps1 (CDP-diacylglycerol-serine O-phosphatidyltransferase Pps1): is active in, HDA PMID:16823372
- mcm3: is active in, HDA PMID:16823372
- fkh1: is active in, HDA PMID:16823372
- SPOM_SPAC4H3.06: is active in, HDA PMID:16823372
- lto1: is active in, HDA PMID:16823372
- rpl35: is active in, HDA PMID:16823372
- mug146: is active in, HDA PMID:16823372
- adk1: is active in, HDA PMID:16823372 | located in, IEA
- spp2: is active in, HDA PMID:16823372
- sum1: is active in, HDA PMID:16823372
- tad1: is active in, HDA PMID:16823372
- klp5: located in, TAS
- cwf18: is active in, HDA PMID:16823372
- atd2 (aldehyde dehydrogenase): is active in, HDA PMID:16823372
- hrk1: is active in, HDA PMID:16823372
- cdd1: is active in, HDA PMID:16823372; IBA
- mcs4 (response regulator Mcs4): is active in, IDA PMID:20919928; IDA (existence overlaps cellular response to oxidative stress) PMID:20919928
- mug147: is active in, HDA PMID:16823372
- tif51: is active in, HDA PMID:16823372
- mfm2: is active in, HDA PMID:16823372
- atl1 (alkyltransferase-like protein Atl1): is active in, HDA PMID:16823372
- raf1: is active in, HDA PMID:16823372
- SPOM_SPBC1604.12 (uncharacterized protein): is active in, HDA PMID:16823372
- fma1: is active in, HDA PMID:16823372; IBA
- tif471: is active in, HDA PMID:16823372
- pal2: is active in, HDA PMID:16823372
- rps802: is active in, HDA PMID:16823372
- rrp1: is active in, HDA PMID:16823372
- hhy1: is active in, HDA PMID:16823372
- dfr1: is active in, HDA PMID:16823372
- met8: is active in, HDA PMID:16823372
- ccs1: is active in, HDA PMID:16823372 | located in, IEA
- SPOM_SPCC24B10.02C: is active in, HDA PMID:16823372
- rod1: is active in, HDA PMID:16823372; IBA
- sid1 (PAK-like GC kinase Sid1): is active in, HDA PMID:16823372
- cdr1: is active in, HDA PMID:16823372
- rbm8 (RNA-binding protein): is active in, HDA PMID:16823372
- pdk1: is active in, HDA PMID:16823372
- mnh1: is active in, HDA PMID:16823372
- tcb2: is active in, HDA PMID:16823372
- shg1: is active in, HDA PMID:16823372
- otu1: is active in, HDA PMID:16823372; IBA
- ump1: is active in, HDA PMID:16823372
- cbf5: is active in, HDA PMID:16823372
- nda3: is active in, HDA PMID:16823372
- rad24: is active in, HDA PMID:16823372
- sec65: is active in, HDA PMID:16823372
- omt2: is active in, HDA PMID:16823372
- SPOM_SPAC1705.02: is active in, HDA PMID:16823372
- shf1: is active in, HDA PMID:16823372
- tca17: is active in, HDA PMID:16823372
- naa35: is active in, HDA PMID:16823372
- rpn7: is active in, HDA PMID:16823372
- his5: is active in, HDA PMID:16823372
- sfh1 (RSC complex subunit Sfh1): is active in, HDA PMID:16823372
- mug137: is active in, HDA PMID:16823372
- tyr1: is active in, HDA PMID:16823372
- ppk29: is active in, HDA PMID:16823372
- cyp3: is active in, HDA PMID:16823372
- pdc201: is active in, HDA PMID:16823372; IBA
- gem8: is active in, HDA PMID:16823372
- iqw1: is active in, HDA PMID:16823372
- tif213: is active in, HDA PMID:16823372 | located in, IEA
- mis20: is active in, HDA PMID:16823372
- SPOM_SPAC29B12.11C: is active in, HDA PMID:16823372
- SPOM_SPAPB24D3.06C: is active in, HDA PMID:16823372
- SPOM_SPAC27E2.03C: is active in, HDA PMID:16823372
- exo70: is active in, HDA PMID:16823372
- rpl1801: is active in, HDA PMID:16823372
- rpl2101: is active in, HDA PMID:16823372
- mst2: is active in, HDA PMID:16823372
- SPOM_SPBC8D2.11: is active in, HDA PMID:16823372
- pcm2: is active in, HDA PMID:16823372 | located in, IEA
- pst3: is active in, HDA PMID:16823372
- aar2: is active in, HDA PMID:16823372
- hst2 (histone deacetylase, Sirtuin family, NAD-dependent Hst2): is active in, HDA PMID:16823372
- cbc1: is active in, HDA PMID:16823372
- pmp1: is active in, HDA PMID:16823372
- dbp6: is active in, HDA PMID:16823372
- tap42: is active in, HDA PMID:16823372; IBA
- tal1: is active in, HDA PMID:16823372
- txc1: is active in, HDA PMID:16823372
- SPOM_SPAC869.09: is active in, HDA PMID:16823372
- dph3: is active in, HDA PMID:16823372; IBA
- sck1: is active in, HDA PMID:16823372
- ysa1: is active in, HDA PMID:16823372; IBA
- mak16: is active in, HDA PMID:16823372
- dcp2 (mRNA-decapping complex catalytic subunit Dcp2): is active in, HDA PMID:16823372
- isp7: is active in, HDA PMID:16823372
- alp11: is active in, HDA PMID:16823372
- pre10: is active in, HDA PMID:16823372
- tel2 (TTT co-chaperone complex LRR repeat subunit Tel2): is active in, HDA PMID:16823372; IBA
- bch1: is active in, HDA PMID:16823372
- ppn1: is active in, HDA PMID:16823372
- SPOM_SPBC30D10.05C: is active in, HDA PMID:16823372
- nak1: is active in, HDA PMID:16823372
- mug70: is active in, HDA PMID:16823372
- SPOM_SPBC1348.04: is active in, HDA PMID:16823372
- rpl2501: is active in, HDA PMID:16823372
- mtq2: is active in, HDA PMID:16823372
- tel1: is active in, HDA PMID:16823372
- rib5: is active in, HDA PMID:16823372
- deg1: is active in, HDA PMID:16823372
- rpl801: is active in, HDA PMID:16823372
- ddr48: is active in, HDA PMID:16823372
- mil1: is active in, HDA PMID:16823372
- nup37: is active in, HDA PMID:16823372
- trm82: is active in, HDA PMID:16823372; IBA
- tae1: is active in, HDA PMID:16823372
- shk2: is active in, IDA PMID:9660818
- srp21: is active in, HDA PMID:16823372
- trp3: is active in, HDA PMID:16823372
- res2: is active in, HDA PMID:16823372
- cbc2: is active in, HDA PMID:16823372
- rps402: is active in, HDA PMID:16823372
- vma5: is active in, HDA PMID:16823372
- pre6: is active in, HDA PMID:16823372
- SPOM_SPAC29E6.06C: is active in, HDA PMID:16823372
- SPOM_SPCC825.01: is active in, HDA PMID:16823372
- SPOM_SPAC25B8.12C: is active in, HDA PMID:16823372; IBA
- ebs1: is active in, HDA PMID:16823372
- rpp40 (Rnase P subunit): is active in, HDA PMID:16823372
- atg1: is active in, HDA PMID:16823372; IBA
- prt1: is active in, HDA PMID:16823372
- mas5: is active in, HDA PMID:16823372; IDA PMID:20085751; IBA
- def1: is active in, HDA PMID:16823372
- pld1: is active in, HDA PMID:16823372
- dpb2: is active in, HDA PMID:16823372
- pof11: is active in, HDA PMID:16823372
- oga1: is active in, HDA PMID:16823372; IDA PMID:23640107
- ura4 (orotidine 5'-phosphate decarboxylase Ura4): is active in, HDA PMID:16823372; IBA
- rpp203 (ribosomal protein P2): is active in, HDA PMID:16823372
- ric1 (Rab-specific(Ryh1/Ypt6) Ric1-Rgp1 guanyl-nucleotide exchange factor subunit Ric1/Sat4): is active in, HDA PMID:16823372; IBA
- tls1: is active in, HDA PMID:16823372
- tda3: is active in, HDA PMID:16823372
- SPOM_SPAC212.03: is active in, HDA PMID:16823372 | located in, IEA
- rps1002: is active in, HDA PMID:16823372
- uba5: is active in, HDA PMID:16823372
- rpt2: is active in, HDA PMID:16823372
- brx1: is active in, HDA PMID:16823372
- git1: is active in, IDA PMID:16489217; HDA PMID:16823372
- arp3: is active in, HDA PMID:16823372
- eft201: is active in, HDA PMID:16823372; IBA
- qrs1: is active in, HDA PMID:16823372; IBA
- plg7: is active in, HDA PMID:16823372
- pby1: is active in, HDA PMID:16823372
- aca1: is active in, HDA PMID:16823372
- ptb1: is active in, HDA PMID:16823372
- gyp51: is active in, HDA PMID:16823372
- SPOM_SPBC1271.07C: is active in, HDA PMID:16823372
- alp14: is active in, HDA PMID:16823372
- rng10: is active in, HDA PMID:16823372 | located in, IEA
- gef3: is active in, HDA PMID:16823372
- utp6: is active in, HDA PMID:16823372
- cct8: is active in, HDA PMID:16823372
- mcp7: is active in, HDA PMID:16823372
- mei2: is active in, HDA PMID:16823372
- sty1: is active in, EXP PMID:12181336; HDA PMID:16823372
- set10: is active in, HDA PMID:16823372; IBA
- prs1: is active in, HDA PMID:16823372
- pqr1 (ubiquitin-protein ligase E3): is active in, HDA PMID:16823372; IDA PMID:34147496 | located in, IEA
- gna1 (glucosamine-phosphate N-acetyltransferase): is active in, HDA PMID:16823372
- bun107: is active in, HDA PMID:16823372
- SPOM_SPBC887.08: is active in, HDA PMID:16823372
- ucp12: is active in, HDA PMID:16823372
- wss2: is active in, HDA PMID:16823372
- sde2: is active in, HDA PMID:16823372
- dph5: is active in, HDA PMID:16823372
- slm9: is active in, HDA PMID:16823372
- hrb1: is active in, HDA PMID:16823372
- apl1 (AP-2 adaptor complex subunit Apl1): is active in, HDA PMID:16823372
- cdc1: is active in, HDA PMID:16823372
- SPOM_SPAC27E2.01: is active in, HDA PMID:16823372
- dcd1: is active in, HDA PMID:16823372
- fta3: is active in, HDA PMID:16823372
- ade7: is active in, HDA PMID:16823372
- fas2: is active in, HDA PMID:16823372
- SPOM_SPAC1039.08: is active in, HDA PMID:16823372; IBA
- erm2: is active in, HDA PMID:16823372
- frs2: is active in, HDA PMID:16823372
- arp6 (Swr1 actin-like protein Arp6): is active in, HDA PMID:16823372
- rpl1002: is active in, HDA PMID:16823372
- exo2: is active in, HDA PMID:16823372
- tif223: is active in, HDA PMID:16823372 | located in, IEA
- pss1 (heat shock protein Pss1): is active in, HDA PMID:16823372; IBA
- sap18: is active in, HDA PMID:16823372
- hrs1: is active in, HDA PMID:16823372; IBA
- yhb1: is active in, HDA PMID:16823372
- dhx29: is active in, HDA PMID:16823372
- mcb1: is active in, HDA PMID:16823372
- hit1: is active in, HDA PMID:16823372
- suc1: is active in, HDA PMID:16823372
- hip1: is active in, HDA PMID:16823372
- rpn8: is active in, HDA PMID:16823372
- rpl3703: is active in, HDA PMID:16823372
- gst1: is active in, HDA PMID:16823372
- mak3: is active in, HDA PMID:16823372; IDA PMID:20919928; IDA (existence overlaps cellular response to oxidative stress) PMID:20919928
- bpb1 (zinc finger-splicing factor Bpb1): is active in, HDA PMID:16823372; IDA (existence overlaps meiotic anaphase II) PMID:20970342 | located in, IEA
- spn6: is active in, HDA PMID:16823372
- cfh2: is active in, HDA PMID:16823372
- rps1001: is active in, HDA PMID:16823372
- uro1: is active in, HDA PMID:16823372
- cid12: is active in, HDA PMID:16823372
- SPOM_SPBC30D10.14: is active in, HDA PMID:16823372
- bud23: is active in, HDA PMID:16823372
- SPOM_SPBC3E7.11C: is active in, HDA PMID:16823372 | located in, IEA
- nas6: is active in, HDA PMID:16823372
- alp1 (tubulin-specific chaperone cofactor D Alp1): is active in, HDA PMID:16823372
- hap2 (Ino80 complex subunit): is active in, HDA PMID:16823372
- sib1: is active in, HDA PMID:16823372
- pfd6: is active in, HDA PMID:16823372
- prz1: is active in, IDA (existence overlaps mitotic anaphase) PMID:16823372; IDA (existence overlaps mitotic interphase) PMID:16823372
- cgs1: is active in, HDA PMID:16823372; IBA
- rdp1: is active in, HDA PMID:16823372
- hem4: is active in, HDA PMID:16823372; IBA
- tgs1: is active in, HDA PMID:16823372
- nse5: is active in, HDA PMID:16823372
- fma2: is active in, HDA PMID:16823372
- trp4: is active in, HDA PMID:16823372; IBA
- cut9: is active in, HDA PMID:16823372
- fus1: is active in, HDA PMID:16823372
- arp42: is active in, HDA PMID:16823372
- mak2: is active in, IDA PMID:20919928; IDA (existence overlaps cellular response to oxidative stress) PMID:20919928
- pgr1: is active in, IDA PMID:16950927; IBA
